Organism: Rattus norvegicus
Source: Alliance of Genome Resources disease annotations
Evidence codes: IEA electronic annotation

Associated genes (1):
- Ercc2 (ERCC excision repair 2, TFIIH core complex helicase subunit): implicated via orthology, IEA based on ERCC2 (Hsa), Ercc2 (Mmu), xpd-1 (Cel)

Disease: xeroderma pigmentosum group D
A xeroderma pigmentosum that has material basis in homozygous or compound heterozygous mutation in the excision repair gene ERCC2 on chromosome 19q13.
Identifier: DOID:0110845
Synonyms: xeroderma pigmentosum IV; xeroderma pigmentosum VIII; XP4; XP8; XPD; XPDC
Parent terms: is a xeroderma pigmentosum
